genitalia morphogenesis
Rattus norvegicus, Gene Ontology annotations

The process in which the anatomical structures of genitalia are generated and organized. The genitalia are the organs of reproduction or generation, external and internal.

Identifier: GO:0035112
Parent terms: is a developmental process involved in reproduction; is a animal organ morphogenesis; part of genitalia development
Child terms with annotated genes: embryonic genitalia morphogenesis (4); external genitalia morphogenesis (2); female genitalia morphogenesis (3); male genitalia morphogenesis (5)
Aspect: biological process
Evidence codes: IEA electronic annotation; ISO sequence orthology

Genes annotated directly (6):
- Tifab (TIFA inhibitor): involved in, ISO
- Ctnnb1 (catenin beta 1): acts upstream of or within, ISO
- Npr2 (natriuretic peptide receptor 2): involved in, ISO
- Rplp1 (ribosomal protein lateral stalk subunit P1): involved in, IEA
- Neurog1 (neurogenin 1): involved in, IEA; ISO
- LOC100360522 (ribosomal protein P1-like): involved in, IEA

Further genes annotated to more specific terms (12):
- Lrp6 (LDL receptor related protein 6)
- Ar (androgen receptor)
- Tp63 (tumor protein p63)
- Klhl10 (kelch-like family member 10)
- Nipbl (NIPBL, cohesin loading factor)
- Shh (sonic hedgehog signaling molecule)
- Tcf7l2 (transcription factor 7 like 2)
- Tcf7 (transcription factor 7)
- Fgf10 (fibroblast growth factor 10)
- Rbp4 (retinol binding protein 4)
- Ror2 (receptor tyrosine kinase-like orphan receptor 2)
- Sycp2 (synaptonemal complex protein 2)
